Organism: Homo sapiens
Source: DisGeNET, all sources
Class: Disease or Syndrome

Score 0.3 or more (13):
IFNG, IL10, TNF, SLC11A1, HLA-DRB1, IL1B, HMOX1, IL6, CSF2, HLA-DQA1, CXCL8, CRP, IL10RA

Score 0.1 to 0.3 (1):
IL4

Score below 0.1, mostly text-mined (183):
HSPA4, MBL2, TLR4, FOXP3, HIF1A, IL2, IL9, IL17A, LEP, P4HB, SLC6A3, TLR2, TLR9, CD58, CD69, CCR7, IFNGR1, IGF1, IL4R, IL12RB1, IL15, MPL, MT-CYB, NOS2, ODC1,
MAPK1, RAB6A, DLL1, DDX56, LMLN, ACTB, ADA, AHCY, APOA1, KLK3, AQP1, BCS1L, CASP3, CD1A, CD14, CD34, CD40, CD40LG, CPB1, CTLA4, CTSB, CYP51A1, DDT, DPP4, DUSP4,
EEF1B2, ELF2, F5, FCN2, FH, FOXO1, G6PD, GABPA, HLA-C, HLA-G, HSPA1A, HSPA1B, HSPA2, HSP90AA1, IFI27, IFNA1, IFNA13, IL2RA, IL2RB, IL5, CXCR1, CXCR2, IL13, IL18, CXCL10,
INPP5D, IRF1, IRF5, ISG20, ITGB2, RPSA, LCK, LECT2, LGALS1, LPL, LTA, MATK, MIF, CXCL9, MMP2, MMP9, MT-CO2, MYD88, NCAM1, NFE2L2, NOTCH3, NRAS, PHB1, PLAG1, PPARA,
PRKCA, PRKCB, MAPK10, PROS1, PSMD7, PSMD9, RNASE2, CCL2, SGTA, SLAMF1, SMARCB1, SMPD2, SPAG1, ST2, STAT3, TARS1, TBP, TGFB1, TGFBI, TP53, TNFSF4, TP63, SOCS1, HSPB3, PKD2L1,
ARHGEF2, IL32, NPEPPS, NUP93, RCE1, RABEPK, LANCL1, CPQ, ZNRD2, CXCL13, DCTN6, TNFSF13B, POP1, EBNA1BP2, MON2, DICER1, SIRT1, SMUG1, SLC17A5, CD274, PADI1, PSAT1, TMED7, NELFCD, IL23A,
CDK12, TREM1, FBLIM1, GOPC, HAMP, CXCL16, NOD2, POPDC3, MLST8, PDIA2, TARS2, PIGZ, PDCD1LG2, FAM120B, ZNF469, IL33, PRRT2, NLRP3, TARS3, RBM45, UNC13D, CLEC4D, ARMH1, TICAM2, ASPG,
AGMO, MIR122, MIR155, TMED7-TICAM2, MTCO2P12, PYDC5, H3P23, H3P28

Disease: Leishmaniasis, Visceral
UMLS: C0023290
